GO term: ribosomal small subunit binding
Species: Gallus gallus
Database: Gene Ontology annotations
Description: Binding to a small ribosomal subunit.
Identifier: GO:0043024
Parent terms: is a ribosome binding
Aspect: molecular function
Evidence codes: IBA biological aspect of ancestor; IEA electronic annotation; ISS sequence or structural similarity

Genes annotated directly (6):
- ABCE1 (ATP binding cassette subfamily E member 1 (L blood group)): enables, IBA
- ERAL1 (Era like 12S mitochondrial rRNA chaperone 1): enables, IBA; IEA; ISS
- DENR (density regulated re-initiation and release factor): enables, IBA
- PTCD3 (pentatricopeptide repeat domain 3): enables, IEA; IBA
- EIF1B (eukaryotic translation initiation factor 1B): enables, IBA
- EIF1 (eukaryotic translation initiation factor 1): enables, IBA; IEA

Genes annotated directly: enables, IEA (7):
- DHX29 (DExH-box helicase 29)
- G3BP1 (G3BP stress granule assembly factor 1)
- LARP1 (La ribonucleoprotein domain family member 1)
- MTIF3 (mitochondrial translational initiation factor 3)
- RBFA (ribosome binding factor A (putative))
- UNG (uracil DNA glycosylase)
- USP16 (ubiquitin specific peptidase 16)
